Organism: Homo sapiens
Source: Harmonizome dataset HPO Gene-Disease Associations
Set type: phenotype
Association: gene-phenotype associations by mapping disease genes to disease phenotypes
Measurement: association by data aggregation

Genes (1):
APC

Gene set: desmoid tumors
Benign, slow-growing tumors without any metastatic potential. Despite their benign nature, they can damage nearby structures causing organ dysfunction. Histologically they resemble low-grade fibrosarcomas, but they are very locally aggressive and tend to recur even after complete resection. There is a tendency for recurrence in the setting of prior surgery and the most common localisation of these tumors is intraabdominal from smooth muscle cells of the instestine. (Human Phenotype Ontology, HP_0100245)
Link: http://compbio.charite.de/hpoweb/showterm?id=HP:0100245
